developmental and epileptic encephalopathy 108
Mus musculus, Alliance of Genome Resources disease annotations

A developmental and epileptic encephalopathy characterized by onset of multiple types of seizures in the first 2 years of life that has material basis in heterozygous mutation in the MAST3 gene on chromosome 19p13.

Identifier: DOID:0070394
Synonyms: DEE108; early infantile epileptic encephalopathy 108
Parent terms: is a autosomal dominant disease; is a developmental and epileptic encephalopathy
Evidence codes: IEA electronic annotation

Associated genes (1):
- Mast3 (microtubule associated serine/threonine kinase 3): implicated via orthology, IEA based on MAST3 (Hsa)
